intracellular pH reduction
Homo sapiens, Harmonizome dataset GO Biological Process Annotations 2023

Any process that reduces the internal pH of a cell, measured by the concentration of the hydrogen ion. (Gene Ontology, GO_0051452)

Link: http://amigo.geneontology.org/amigo/term/GO_0051452
Set type: biological process
Association: gene-biological process associations from curated gene annotations
Measurement: association by literature curation

Genes (33):
ATP6AP1, ATP6AP2, ATP6V0A1, ATP6V0A2, ATP6V0A4, ATP6V0B, ATP6V0C, ATP6V0D1, ATP6V0D2, ATP6V0E1, ATP6V0E2, ATP6V1A, ATP6V1B1, ATP6V1B2, ATP6V1D, ATP6V1F, ATP6V1H, CLCN3, DMXL1, DMXL2, GPHRA, GPHRB, RAB20, RAB38, RAB39A,
RAB7A, RNASEK, SLAMF8, SLC11A1, SLC4A7, TCIRG1, TMEM9, TPCN2
